Organism: Candida dubliniensis CD36
Source: Gene Ontology annotations
Aspect: molecular function
Evidence codes: IEA electronic annotation

Genes annotated directly: enables, IEA (4):
CRP1, ENA2, CD36_17110, ENA21

Further genes annotated to more specific terms (10):
- CD36_10080 (H(+)-transporting V0 sector ATPase subunit e)
- CD36_12320 (H(+)-transporting V0 sector ATPase subunit c'')
- CUP5 (H(+)-transporting V0 sector ATPase subunit c)
- STV1 (Stv1p)
- VMA10 (H(+)-transporting V1 sector ATPase subunit G)
- VMA11 (H(+)-transporting V0 sector ATPase subunit c')
- VMA13 (H(+)-transporting V1 sector ATPase subunit H)
- VMA4 (H(+)-transporting V1 sector ATPase subunit E)
- VMA5 (H(+)-transporting V1 sector ATPase subunit C)
- VMA7 (H(+)-transporting V1 sector ATPase subunit F)

GO term: ATPase-coupled monoatomic cation transmembrane transporter activity
Enables the transfer of a solute or solutes from one side of a membrane to the other according to the reaction: ATP + H2O + cation(out) = ADP + phosphate + cation(in).
Identifier: GO:0019829
Synonyms: ATP-dependent cation transmembrane transporter activity; cation-transporting ATPase activity
Parent terms: is a monoatomic cation transmembrane transporter activity; is a active monoatomic ion transmembrane transporter activity; is a ATPase-coupled transmembrane transporter activity
Child terms with annotated genes: proton-transporting ATPase activity, rotational mechanism (10)
